Carcinoma, Gallbladder
Homo sapiens, miEAA, HMDD precursor

microRNAs (17):
hsa-let-7a-5p hsa-mir-130a hsa-mir-143 hsa-mir-145 hsa-mir-146b hsa-mir-182 hsa-mir-187 hsa-mir-19a hsa-mir-202 hsa-mir-20a hsa-mir-21 hsa-mir-27a hsa-mir-30a hsa-mir-335 hsa-mir-33a hsa-mir-570 hsa-mir-663a
